# Moyamoya disease ORPHA:2573

Organism: Homo sapiens
Source: Enrichr library Orphanet Augmented 2021
Set type: genes associated with a disease
Resource: http://www.orphadata.org/

Genes (102):
PODN, FAM20A, APOL2, BTN3A1, XAF1, CMKLR1, ERAP1, SYNE1, ALPK1, PARP14, CD93, PCSK7, IL1R1, PHF11, MAN2B2, OAS2, NLRC5, IRF9, DTX3L, CD163, IFI16, SLFN5, SZT2, UBA7, CTSO,
CASP1, A2M, ARHGAP31, ZNFX1, APOL6, MYH11, SNED1, XRN1, CFLAR, UTRN, SNX29, ABCA6, GBP1, VPS13C, CPQ, CARINH, SIDT2, ABI3BP, TBC1D2B, DNAH1, SPG11, BTN3A3, SP110, ITGA1, MVP,
COL6A3, GBP2, C1S, GBP4, STAT1, CALCOCO1, ADCY4, STAT2, ZBTB20, SAMD9L, AKAP13, CIITA, ARID5B, PARP9, ITGA11, MX1, TRANK1, ZZEF1, GBP3, APOL1, RNF213, IFI44L, TAPBPL, FGL2, ACTA2,
AHNAK, SP100, DDX60L, LPP, DOCK10, H6PD, EPG5, PLEKHM1P1, EPSTI1, TRIM22, DDX60, RFTN1, FAS, VPS13D, SYNPO2, ASPN, IKBKB, TEP1, APOL3, LPAR6, GIMAP8, DCN, TRIM38, CMAHP, CRISPLD2,
NBPF19, DPYD
